Organism: Homo sapiens
Source: Alliance of Genome Resources disease annotations
Further genes annotated only to more specific terms: 838
Evidence codes: IAGP association of genotype and phenotype; IDA direct assay; IEA electronic annotation

Associated genes (6):
- ERCC5 (ERCC excision repair 5, endonuclease): implicated, IAGP PMID:23118991
- FGF2 (fibroblast growth factor 2): implicated, IDA PMID:16008728
- FOXP3 (forkhead box P3): marker via orthology, IEA based on Foxp3 (Rno)
- IRAK4 (interleukin 1 receptor associated kinase 4): implicated, IAGP PMID:12637671
- MBL2 (mannose binding lectin 2): implicated, IAGP PMID:22444663
- SERPIND1 (serpin family D member 1): implicated, IAGP PMID:12361205

Shown not to apply (1):
- MBL2 : not implicated, IAGP PMID:16494622

Disease: disease by infectious agent
A disease that is the consequence of the presence of pathogenic microbial agents, including pathogenic viruses, pathogenic bacteria, fungi, protozoa, multicellular parasites, and aberrant proteins known as prions.
Identifier: DOID:0050117
Synonyms: communicable disease; communicable diseases; infection; infections; infectious disease; infectious diseases
Parent terms: is a disease
Child terms with annotated genes: parasitic infectious disease (211); Pelvic Infection (9); Intraabdominal Infections (24); Bacterial Infections and Mycoses (608); viral infectious disease (522)
